Highly expressed in Endothelial cell internal thoracic
Rattus norvegicus, miEAA, Cellular miRNAome Highly expressed mature

microRNAs (13):
- rno-miR-126a-5p
- rno-let-7c-5p
- rno-miR-100-5p
- rno-miR-222-3p
- rno-miR-10b-5p
- rno-miR-30a-5p
- rno-miR-92a-3p
- rno-miR-10a-5p
- rno-miR-21-5p
- rno-miR-22-3p
- rno-miR-99b-5p
- rno-miR-27a-3p
- rno-let-7f-5p
